Disease: Vissers-Bodmer syndrome
Species: Homo sapiens
Database: GenCC gene-disease validity submissions
Identifier: MONDO:0033618

Genes (1):
- CNOT1 (CCR4-NOT transcription complex subunit 1): strong (autosomal dominant, Ambry Genetics); strong (autosomal dominant, Labcorp Genetics (formerly Invitae)) PMID:32553196; strong (autosomal dominant, G2P) PMID:32553196
